intestine smooth muscle contraction
Xenopus tropicalis, Gene Ontology annotations

A process in which force is generated within smooth muscle tissue, resulting in a change in muscle geometry. This process occurs in the intestine. Force generation involves a chemo-mechanical energy conversion step that is carried out by the actin/myosin complex activity, which generates force through ATP hydrolysis. The intestine is the section of the alimentary canal from the stomach to the anal canal. It includes the large intestine and small intestine.

Identifier: GO:0014827
Parent terms: is a phasic smooth muscle contraction; is a gastro-intestinal system smooth muscle contraction
Aspect: biological process
Evidence codes: IBA biological aspect of ancestor

Genes annotated directly (1):
- ptger3 (prostaglandin E receptor 3): involved in, IBA
